Gene set: SA node cell action potential
Species: Homo sapiens
Database: Harmonizome dataset GO Biological Process Annotations 2023
Description: An action potential that occurs in a sinoatrial node cardiac muscle cell. (Gene Ontology, GO_0086015)
Link: http://amigo.geneontology.org/amigo/term/GO_0086015
Set type: biological process
Association: gene-biological process associations from curated gene annotations
Measurement: association by literature curation

Genes (7):
ANK2 CACNA1D CACNA1G HCN4 KCNA5 SCN3B SCN5A
